GO0016605 pml body
Mus musculus, miEAA, miRWalk GO mature

microRNAs (33):
- mmu-let-7b-5p
- mmu-mir-100
- mmu-miR-106a-5p
- mmu-miR-124-3p
- mmu-miR-136-5p
- mmu-miR-149-5p
- mmu-miR-155-5p
- mmu-miR-15a-5p
- mmu-miR-17-5p
- mmu-miR-190a-5p
- mmu-miR-195a-5p
- mmu-miR-199a-5p
- mmu-miR-19b-3p
- mmu-miR-1a-3p
- mmu-miR-20b-5p
- mmu-miR-24-3p
- mmu-miR-26a-5p
- mmu-miR-297a-5p
- mmu-miR-301b-3p
- mmu-miR-30e-5p
- mmu-miR-324-3p
- mmu-miR-335-5p
- mmu-miR-340-5p
- mmu-miR-34a-5p
- mmu-miR-34b-5p
- mmu-miR-362-5p
- mmu-miR-449a-5p
- mmu-miR-541-5p
- mmu-miR-758-3p
- mmu-miR-7b-5p
- mmu-miR-9-5p
- mmu-miR-92a-3p
- mmu-miR-93-5p
